development of secondary female sexual characteristics (GO:0046543)
Mus musculus, miEAA, GO Annotations indirect mature

microRNAs (3):
- mmu-miR-181a-5p
- mmu-miR-135a-2-3p
- mmu-miR-1948-3p
